Organism: Mus musculus
Source: Enrichr library MGI Mammalian Phenotype Level 4 2024
Set type: genes associated with a phenotype
Resource: http://www.informatics.jax.org/

Genes (11):
Chuk, Ikbkg, Irf6, Itgb4, Krt10, Krt2, Pkp1, Plcd1, Ripk4, Runx2, Tuft1

Gene list: Abnormal Epidermis Suprabasal Layer Morphology MP:0001233
